superficial stratum of r4BL
Mus musculus, Enrichr library Allen Brain Atlas

Set type: genes expressed above or below the brain average in a brain structure
Resource: http://www.brain-map.org/

Up-regulated or higher (301):
Gtf3c5, Marchf1, Serpina12, Ccrl2, Zfp750, Ca1, Map3k13, Bud23, Papln, Casr, Adamtsl5, Rab8a, Nfatc2, Kat2b, Wdr41, Rgl2, Tfb1m, Asb12, Vsig10l, Tmigd1, Katnip, Kctd15, Tmem125, Mogs, Usp25,
Dhdh, Plin4, Fam89b, Tmem219, Syt15, Unc119, Il17rb, Steap4, Sdr39u1, Ufsp2, Cdhr3, Gstm4, Btf3l4, Erp27, Rab7b, Dbx1, S100a14, Siah3, Cdcp2, Mpv17l2, Asprv1, Rassf6, Dhrs3, Pram1, Mrpl12,
Bcl7b, Crygn, Pglyrp2, Rpl37, Dnajc15, Mrps22, Etaa1, Slc4a9, Trib3, Grp, Dbp, Fat1, Fbxo2, ZNF790, Lrrc10, Qtrt2, LOC390937, Lmo1, Col14a1, Rprd2, Hsd3b2, Abcc12, Rnaseh2a, Usp6nl, Map3k11,
Stat2, Grhpr, Smurf1, Pgr, Blmh, Krt13, Tmem19, Galk1, OR7C1, Zscan21, Ttn, Tnfsf14, Mrap2, Hsf2bp, Styxl1, Gsta3, Stc1, Cblif, Dhx34, Cd302, Bank1, Slc2a5, Adat2, Ppp1r3g, Gmnn,
C15ORF39, Itga3, Gngt2, Gsdmd, Golt1a, Rhog, Prrt4, Stk31, G0s2, P2ry10, Clpb, Lsm4, C8ORF33, Cox16, Vipr2, Tmem207, Dnai7, Cyb5d1, Tnni3, Tbc1d2, Caskin2, Cplx4, Tsks, Bpifa2, Sowahd,
Vac14, Zfp800, Brix1, Lipm, Tmem53, Hspb2, Nudt7, Snx8, Pfn3, Mnat1, Ppl, Adamdec1, Xirp2, Kcnh6, Slc6a9, TPD52L3, Lrfn3, Itpripl1, Spdya, Nubp1, Lmo2, Dnajc24, Gabrp, Cd200r1, Nrg4,
Aqp9, Cep290, Samd3, Pip, Alkbh4, Casp8, Mettl14, Lrrc14b, Ythdf2, Ubqlnl, Coq7, Dppa4, Slc7a10, Kcnj14, Cisd2, Topbp1, Ninj2, Lysmd1, P2rx3, Erich1, Fgd6, Tbc1d21, Sebox, Cyp1a2, Hmg20b,
S100b, Acoxl, Adgrg7, Tsc2, Arrdc5, KIAA1614, C19ORF81, Kdm2b, Samd11, Gpr143, Gpn3, Nek5, Muc6, Adam9, Fes, Slc7a2, Neurog1, Wee2, Gsdme, Zfp263, Reg3a, Tmem80, Ttll9, Tigd3, Rnase4,
Als2cl, Sack1b, Cdc42ep1, Isg15, Vezf1, Klhl24, Ly6g6d, Atp10b, Pappa, Spp1, Atpsckmt, Zfp296, Kcna10, Cdk15, Grap, Traf1, Popdc3, Ldhc, Fkbp11, Lrba, Glra4, MZT2A, Upf3b, Or51i1, Tob2,
Klhl15, Stk11ip, Dus1l, Trmt11, Mtrr, Arrdc3, Wdr46, Mrps35, Tsfm, Casp14, Bpi, Cpne1, Prokr2, Atg10, Pnpla2, Tmub1, Agmat, Zdhhc19, Hsd17b2, Tmprss5, Vars1, Prelid3b, Sgca, Acsm5, Exoc2,
Flnc, CCL3L3, Lrriq4, Tsc22d4, Dlgap5, Kcnq4, Bpifb6, Snx20, G2e3, Letmd1, Dis3, P2ry2, Wdr86, Wnt8b, Oas1b, Zfand2a, Gpaa1, Tatdn1, Macrod1, C11ORF53, Gdap2, Zfp511, Or52b4, Agps, Ywhaz,
Prmt3, Gfra4, Gfi1, Atp5pf, Colec10, Il1rl1, Msln, Mme, Trim47, Odf4, Oma1, Enox2, Zmat5, Gnmt, Wdr5b, Spsb2, Scp2, Mab21l1, Tmem229a, Or52d1, Alppl2, B3gnt7, Cnn1, Cidea, Icam4,
Tgm1

Down-regulated or lower (300):
Abcc4, Acmsd, Actl9, Acvr2b, Adam18, Adam32, Adamts18, Adamts20, Adamtsl1, Adap2, Adgrd1, Adnp, Adsl, Ajap1, Ak7, Alg3, Alox12, Alox12b, Ankrd34a, Ap1s3, Arglu1, Armc10, Armc2, As3mt, Atp13a1,
Awat1, B4galt4, Barx2, Bbx, C12ORF57, C12ORF60, C16ORF96, C17ORF104, C17ORF97, C1ORF95, C1QTNF9B, C2ORF49, C8ORF76, C9ORF117, Cbfb, Cbr4, Ccdc117, Ccdc138, Ccdc63, Cd53, Cdc6, Cel, Chchd4, Clec4g, Clmn,
Clp1, Cnot8, Cntnap3, Cpne7, Cryl1, Csnk2a2, Cstf3, Ctla4, Cxcr1, Cybb, Cyld, CYP2C18, CYP4F2, Cyyr1, Dclre1a, Dctn4, Ddost, Ddx6, Deup1, Dlk2, Dtl, Dus4l, Dydc2, Dzip3, Egln1,
Eif5a, Entpd8, Epha2, Erbin, Esr2, Evx2, Fam124a, Fam167a, Fam174a, Fam53c, Fap, Fbxl19, Fcgbp, Fer1l5, Fgf13, Fktn, Flrt3, Flvcr1, Fmn1, Foxc1, Foxi3, Fshr, Fstl4, Fxyd3, Galc,
Garnl3, Gas2l1, Gas2l3, Gask1a, Gbx1, Ghdc, Gins2, Gnb4, Gnrhr, Golga2, Gpr132, Gpr20, Gpr3, Gpr33, Gpr35, Gpr50, Gpr55, Grem2, H2ac15, Hfm1, Hpcal4, Hps1, Hpse2, Hyou1, Il17re,
Il5ra, Incenp, INS, Ipo5, Itch, Izumo1r, Kat2a, Kctd12, Kctd14, Kctd20, Kctd21, Kdm2a, Kdm6a, Khsrp, Kl, Klf6, Kremen1, Krt18, L3mbtl3, Lamc2, Lamp3, Lcmt2, Lmtk3, LOC100132146, LOC102288414,
Ltbp1, Ltbp2, Lyg2, Lypd4, Lzic, Man1b1, Man1c1, Marveld1, Mc3r, Mertk, Mettl8, Mixl1, Mpp7, MRGPRX4, Mro, Mrpl14, Msx1, Mthfd2l, Mtrf1l, Nccrp1, Ndp, Neb, Neurog2, Nhlrc2, Nlrp2,
Nmral1, Noc4l, Nop58, Npas2, Npff, Npnt, Nrarp, Nt5dc3, Nt5m, Nus1, Opn3, Or1b1, Or1q1, Or2t6, OR5J2, Or6a2, Osgep, Osr2, Otor, Palm3, Paqr6, Pcdhga3, Pdx1, Pdzrn4, Pgc,
Pgk2, Pibf1, Plekha4, Pnma2, Ppp1r11, Ppp1r3b, Ppy, Prdm14, Prkg2, Prpf38b, Prss57, Psmd8, Psme1, Psme3ip1, Ptcra, Ptpra, Rab3d, Rad51c, Recql4, REG1B, Rfx6, Rgn, Rnf169, Rnf215, Rnf41,
Rnh1, Rpgr, Rprm, Rpusd3, Rybp, Samd5, Sar1a, Sash3, Scml4, Sec14l3, Sec24d, Selenon, Sema3g, Sema4c, Senp1, Septin5, Serac1, Serp2, Serpina7, Setx, Sfxn3, Sh2d1a, Sh2d6, Sh2d7, Shc2,
Shox2, Sil1, Ska1, Slc1a3, Slc22a16, Slc26a7, Slc39a1, Slc46a2, Slco2a1, SLCO6A1, Smagp, Snai3, Snx30, Snx31, Snx33, Spg21, Sphk2, Srek1, Srsf11, Srsf7, Stag3, Ston2, STRA13, Sycp1, Tceanc,
Tekt4, Terb1, Tex28, Themis, Tmem139, Tmem217, Tmprss11e, Tmtc3, Trim40, TTC30A, Uchl5, Uhrf2, Unc5d, Usp42, Vrk1, Washc4, Xrra1, Zbtb37, Zc4h2, Zfp341, Zfp551, Zfp641, Zfp786, Zfp865, ZNF7
